microRNA set: RP11-19J5.1
Species: Homo sapiens
Database: miEAA, NPInter precursor

microRNAs (2):
hsa-mir-148b, hsa-mir-148a
